MUTZ5
Homo sapiens, Harmonizome dataset CCLE Cell Line Gene CNV Profiles

cell line derived from haematopoietic_and_lymphoid_tissue (Cancer Cell Line Encyclopedia)

Set type: cell line
Association: gene-cell line associations by copy number variation of gene across cell lines
Measurement: copy number variation by microarray

High copy number (47):
- LINC00842 (long independently transcribed non-coding RNA 842)
- SF3A1 (splicing factor 3a subunit 1)
- GOLGA8DP (golgin A8 family member D, pseudogene)
- REREP3 (arginine-glutamic acid dipeptide repeats pseudogene 3)
- OR4N3P (olfactory receptor family 4 subfamily N member 3 pseudogene)
- OR4N4 (olfactory receptor family 4 subfamily N member 4)
- OR4M2 (olfactory receptor family 4 subfamily M member 2)
- LOC727924
- LOC442132 (golgin A6 family-like 1 pseudogene)
- HERC2P3 (HERC2 pseudogene 3)
- CHEK2P2 (CHEK2 pseudogene 2)
- NBEAP1 (neurobeachin pseudogene 1)
- CLSTN2 (calsyntenin 2)
- PLCXD1 (phosphatidylinositol specific phospholipase C X domain containing 1)
- GTPBP6 (GTP binding protein 6)
- LINC00685 (long independently transcribed non-coding RNA 685)
- LINC01193 (long independently transcribed non-coding RNA 1193)
- NF1P2 (neurofibromin 1 pseudogene 2)
- STK32B (serine/threonine kinase 32B)
- P2RY8 (P2Y receptor family member 8)
- ASMTL (acetylserotonin O-methyltransferase like)
- CRLF2 (cytokine receptor like factor 2)
- MIR3690 (microRNA 3690)
- ASMTL-AS1 (ASMTL antisense RNA 1)
- SLC25A6 (solute carrier family 25 member 6)
- IL3RA (interleukin 3 receptor subunit alpha)
- CSF2RA (colony stimulating factor 2 receptor subunit alpha)
- PPP2R3B (protein phosphatase 2 regulatory subunit B''beta)
- SHOX (SHOX homeobox)
- FRMPD2 (FERM and PDZ domain containing 2)
- ERC1 (ELKS/RAB6-interacting/CAST family member 1)
- CEP20 (centrosomal protein 20)
- GLIDR (glioblastoma down-regulated RNA)
- CYFIP1 (cytoplasmic FMR1 interacting protein 1)
- TUBGCP5 (tubulin gamma complex component 5)
- LOC646214 (p21 (RAC1) activated kinase 2 pseudogene)
- SHLD2P1 (shieldin complex subunit 2 pseudogene 1)
- CXADRP2 (CXADR pseudogene 2)
- LOC283683 (uncharacterized LOC283683)
- NIPA2 (NIPA magnesium transporter 2)
- NIPA1 (NIPA magnesium transporter 1)
- WHAMMP3 (WHAMM pseudogene 3)
- GOLGA6L1 (golgin A6 family like 1)
- FGF7P3 (fibroblast growth factor 7 pseudogene 3)
- FBXW11 (F-box and WD repeat domain containing 11)
- TFRC (transferrin receptor)
- ABCC6 (ATP binding cassette subfamily C member 6)

Low copy number (311):
LRP6, BCL2L14, LEF1, LINC01252, SLX4IP, STEAP1B, ETV6, SPINDOC, ZFTA, MARK2, RCOR2, XCL1, XCL2, LOC100505918, DPT, CRACR2A, POLR2G, TMEM223, TMEM179B, TAF6L, ZBTB3, SLC22A6, SNORD25, SNORD31, SNORD30,
SNHG1, CHRM1, SNORD28, SNORD29, SNORD26, SNORD22, SNORD27, SLC3A2, PLAAT4, LGALS12, PLAAT2, PLAAT5, RTN3, BTG1, SLC22A25, SLC22A9, NOTCH2NLA, MGAT4C, LYST, ATP1B1, NAA40, COX8A, FADS1, MIR611, FEN1,
TMEM258, RAB3IL1, MIR1908, FADS2, FADS3, FTH1, BEST1, SCGB1D4, TUT1, EEF1G, SCGB1A1, SCGB1D2, SCGB2A1, AHNAK, SCGB1D1, LINC00626, HMOX1, NXF1, STX5, WDR74, GANAB, ROM1, CSKMT, SNORA57, B3GAT3,
UBXN1, INTS5, C11ORF48, UQCC3, LRRN4CL, HNRNPUL2, BSCL2, GNG3, TTC9C, HNRNPUL2-BSCL2, SLC22A8, ATL3, SLC22A10, DAGLA, PATJ, FLRT1, CR2, LEMD3, ASRGL1, FUNDC1, DIPK2B, PLEKHJ1, MIR1227, MIR4321, AMH,
LMNB2, TIMM13, SPPL2B, LSM7, PEAK3, LINGO3, OAZ1, JSRP1, GABPB1-AS1, MIR4712, SPRY1, KCNK4, CATSPERZ, PPP1R14B, TRMT112, CCDC88B, ESRRA, PRDX5, BAD, GPR137, MIR1237, RPS6KA4, MYRF, MYRF-AS1, RPLP0P2,
LRRC10B, MIR4488, SYT7, CPSF7, DDB1, TMEM216, VWCE, TMEM138, CYB561A3, TKFC, MACROD1, YIPF4, NLRC4, SLC22A24, SPAST, SLC30A6, DPY30, ELOVL7, SRD5A2, NCOA2, PDLIM1, MTA2, EML3, HMGN4, HCG11,
LOC285819, BTN1A1, BTN3A2, BTN2A2, BTN2A3P, BTN3A3, H4C8, SDC2, LINC01619, SF3A2, TMPRSS9, ST7-AS2, SAXO4, FKBP2, TRPT1, VEGFB, DNAJC4, NUDT22, FERMT3, PLCB3, RNF220, CD5, GABPB1, IZUMO4, BTN3A1,
STIP1, BIRC6, DUSP21, MX1, SCGB2A2, CD6, VPS37C, MOB3A, AP3D1, SCAMP4, ADAT3, SDHAF2, INCENP, SLC5A8, PATL1, OR10V1, MKNK2, IFNA4, BTBD2, CSNK1G2-AS1, DOT1L, TARP, LYNX1, LY6D, H2BC4,
H2AC6, XDH, H2AC8, H2BC8, H2BC6, H4C4, H3C2, INO80, SLC17A2, H4C2, SLC17A3, TRIM38, H3C1, H1-1, H4C1, ARHGAP22, OR10V2P, CSNK1G2, STX3, PLAAT3, PCF11, RAB30-DT, RAB30, LINC00226, IFNA21,
HACD4, OTUB1, H1-4, H2BC7, H4C5, H2AC7, H3C4, ABHD17A, KLF16, H2BC5, IFNB1, IFNW1, MIR4715, GPD1L, PGA5, LEPROT, TGFBR2, LOC100288123, REXO1, MIR1909, ST7, BTN2A1, GPR22, ARPP21, LEPR,
CRADD, ZNF860, CYTOR, DYNC1LI1, CMTM6, SERP2, TSC22D1, COG5, IKZF1, EBLN3P, STT3B, CNOT10, CMTM8, VPREB1, LINC00221, TMTC2, OSBPL10-AS1, TRIM71, IFNA7, IFNA10, MAGOHB, KLRA1P, TAS2R50, TAS2R7, TAS2R9,
TAS2R10, TAS2R8, TAS2R13, PRH1, PRR4, PRH2, TAS2R14, STYK1, ATP10A, ATP8B3, CMTM7, TAS2R42, ZCCHC7, TAS2R30, CA10, PRB3, LOH12CR2, MANSC1, TAS2R20, YBX3, TAS2R31, PRB4, GADL1, PHACTR1, KDM6A,
TAS2R46, IFNA16, MAGI2, NEDD4, OR4C11, KLF7, FOCAD, IFNA17, TAS2R19, IFNA14, IL1RAPL2
